# prostaglandin receptor internalization

Organism: Rattus norvegicus
Source: Gene Ontology annotations
Aspect: biological process
Evidence codes: IMP mutant phenotype

The process that results in the uptake of a prostaglandin receptor into an endocytic vesicle.

Genes annotated directly (1):
- Ptger3 (prostaglandin E receptor 3): involved in, IMP PMID:15937517

Identifier: GO:1990767
Parent terms: is a G protein-coupled receptor internalization
